Factor: GZF1 (GDNF inducible zinc finger protein 1)
Species: Homo sapiens
Database: GTRD 20.06
Method: at least one ChIP-seq meta-cluster of the factor in the promoter, -1000 to +100 bp from the transcription start site

Bound genes (4):
- MIR4697HG
- MUC16 (mucin 16, cell surface associated)
- NOD2 (nucleotide binding oligomerization domain containing 2)
- PRLH (prolactin releasing hormone)
